ADD3
Homo sapiens, miEAA, miRTarBase mature

microRNAs (18):
hsa-miR-374b-5p hsa-miR-155-5p hsa-miR-23c hsa-miR-5006-5p hsa-miR-23b-3p hsa-miR-5692c hsa-miR-23a-3p hsa-miR-5692b hsa-miR-4776-3p hsa-miR-24-3p hsa-miR-124-3p hsa-miR-374a-5p hsa-miR-145-5p hsa-miR-1202 hsa-miR-369-3p hsa-miR-3972 hsa-miR-129-5p hsa-miR-130a-5p
